# craniosynostosis-scoliosis syndrome

Organism: Mus musculus
Source: Alliance of Genome Resources disease annotations
Evidence codes: IEA electronic annotation

A vitamin metabolic disorder characterized by coronal craniosynostosis and thoracolumbar scoliosis, in association with facial dysmorphisms including midface hypoplasia and hypertelorism, and congenital heart disease, mostly atrial septal defect that has material basis in homozygous mutation in the DHRS3 gene on chromosome 1p36, resulting in pathological excess of plasma retinoic acid.

Associated genes (1):
- Dhrs3 (dehydrogenase/reductase 3): implicated via orthology, IEA based on DHRS3 (Hsa)

Identifier: DOID:0070691
Synonyms: CRSS
Parent terms: is a vitamin metabolic disorder; is a autosomal recessive disease; is a scoliosis; is a craniosynostosis
